Organism: Homo sapiens
Source: Harmonizome dataset HMDB Metabolites of Enzymes
Set type: metabolite
Association: protein-metabolite associations by manual literature curation
Measurement: association by literature curation

Genes (19):
- GSTA3 (glutathione S-transferase alpha 3)
- MGST3 (microsomal glutathione S-transferase 3)
- GSTT2B (glutathione S-transferase theta 2B)
- GSTA1 (glutathione S-transferase alpha 1)
- GSTK1 (glutathione S-transferase kappa 1)
- GSTO2 (glutathione S-transferase omega 2)
- GSTM1 (glutathione S-transferase mu 1)
- MGST2 (microsomal glutathione S-transferase 2)
- GSTP1 (glutathione S-transferase pi 1)
- GSTA4 (glutathione S-transferase alpha 4)
- MGST1 (microsomal glutathione S-transferase 1)
- GSTO1 (glutathione S-transferase omega 1)
- GSTM2 (glutathione S-transferase mu 2)
- GSTA2 (glutathione S-transferase alpha 2)
- GSTA5 (glutathione S-transferase alpha 5)
- GSTM3 (glutathione S-transferase mu 3)
- GSTM4 (glutathione S-transferase mu 4)
- GSTM5 (glutathione S-transferase mu 5)
- GSTT1 (glutathione S-transferase theta 1)

Gene set: 2-(S-Glutathionyl)acetyl chloride
A peptide that has formula C12H18ClN3O7S. (Chemical Entities of Biological Interest Ontology, CHEBI_34253)
Link: http://www.hmdb.ca/metabolites/HMDB60342
